Gene set: COX7B
Species: Homo sapiens
Database: Harmonizome dataset Pathway Commons Protein-Protein Interactions
Description: cytochrome c oxidase subunit VIIb. Cytochrome c oxidase (COX), the terminal component of the mitochondrial respiratory chain, catalyzes the electron transfer from reduced cytochrome c to oxygen. This component is a heteromeric complex consisting of 3 catalytic subunits encoded by mitochondrial genes and multiple structural subunits encoded by nuclear genes. The mitochondrially-encoded subunits function in electron transfer, and the nuclear-encoded subunits may function in the regulation and assembly of the complex. This nuclear gene encodes subunit VIIb, which is highly similar to bovine COX VIIb protein and is found in all tissues. This gene may have several pseudogenes on chromosomes 1, 2, 20 and 22. [provided by RefSeq, Jun 2011] (NCBI Entrez Gene Database, 1349)
Link: http://www.ncbi.nlm.nih.gov/gene/1349
Set type: interacting protein
Association: protein-protein associations from low-throughput or high-throughput protein-protein interaction data
Measurement: association by data aggregation

Genes (12):
- COX4I1 (cytochrome c oxidase subunit 4I1)
- COX5A (cytochrome c oxidase subunit 5A)
- COX6B1 (cytochrome c oxidase subunit 6B1)
- COX6C (cytochrome c oxidase subunit 6C)
- COX7A2 (cytochrome c oxidase subunit 7A2)
- COXFA4 (cytochrome c oxidase associated subunit FA4)
- CYCS (cytochrome c, somatic)
- MYB (MYB proto-oncogene, transcription factor)
- PNKD (PNKD metallo-beta-lactamase domain containing)
- SCO1 (synthesis of cytochrome C oxidase 1)
- SLC25A13 (solute carrier family 25 member 13)
- UBC (ubiquitin C)
